Staphylococcus sp. ST827: curated Gene Ontology annotations
Source: UniProt-GOA
Evidence codes: ISS sequence or structural similarity

plasma membrane (cellular component, GO:0005886)
- qacC (Quaternary ammonium compound-resistance protein QacC): located in, ISS
